Organism: Homo sapiens
Source: Enrichr library DepMap CRISPR GeneDependency CellLines 2023
Set type: genes whose CRISPR knockout reduces the fitness of a cancer cell line
Resource: https://depmap.org/

Genes (513):
ATM LGALS9 MKI67 POM121 THRAP3 CTNND1 SLC4A7 CENPO SEPHS2 PRDM10 BRD7 TUBB4B CHTF18 CRYGD RIF1 LCMT1 NSMCE2 STAG2 DPH1 DEPDC1 COA5 PSMD9 MYO9B FUBP1 FAAP20
RAC3 KIF2C UBE2V1 COG6 NOSIP PRKRIP1 AURKAIP1 KRAS LMNB1 DPH2 CD2BP2 TAF1D POT1 SLIRP TFAP4 NF2 EFR3A PTP4A1 ARF1 PTK2 TP53BP1 PPP6C ATMIN CFDP1 PRDX2
MRPS7 PSG2 NDUFS2 NAA30 ZNF468 SOX9 STAMBP MBNL1 AARS2 ADH5 CARM1 TMX2 LIN9 SHC1 MZT2A DCPS PTCD1 EIF3K WDR26 CENPQ EED CENPU STXBP3 UAP1 RGPD4
CXXC1 MED7 SLC25A1 PRCC RPRD1B VTI1B INTS14 SACK1D DDI2 UBA6 RICTOR KDM8 FIRRM GGNBP2 MRPL9 LARS2 ISCA1 ORC3 TACC3 MAPK1 METTL15 VPS53 CIP2A HUS1 KNTC1
GMNN ISYNA1 PRORP SRRM2 ABRAXAS1 RBIS SOWAHC RNH1 BET1 YEATS2 SNRNP48 BBLN DRG1 NASP NISCH FKBPL MRPL23 KCTD10 YPEL1 ILK NSMCE1 ALG8 LAGE3 UNC50 OR4N2
TLCD1 ERCC6L TOR2A RUNX1 SPAG5 RPRD2 MIMS1 ZC3H13 ATP23 SSBP1 EHMT2 KHSRP LIN54 DRAP1 NDUFAF3 TAX1BP3 RPUSD4 STX4 MARCHF9 KATNB1 CEBPB XRCC4 WARS2 CACNB3 TIPARP
CNN2 ADRM1 APH1A MRPL51 PRADC1 DNAJC30 SLC39A10 VPS4B TADA2A CCDC137 MAEA TP63 RRAGA SCG5 PPHLN1 RHNO1 APEX2 ARID2 COASY NDUFA6 ZZZ3 MRPL50 HLA-C MYL6 MRPL14
TIPRL CCDC144A COG2 CSDE1 SLC25A26 ATP2B1 SNRPA RRAGC SDHAF2 WAPL MRPS30 INTS10 ATXN10 SHLD2 USE1 MRPS25 GFM1 GOLT1B HEXIM1 MARK2 LENG8 RNF168 PARP1 SETD2 OST4
NDUFA8 ZNF143 CENPP RASA4 NGLY1 SGPP1 ACOX1 PTTG1 SMARCA4 PITRM1 VPS16 GDI2 PSTK UTP14A MRPL12 NXT1 NFKBIE E2F1 H2BC26 ZRANB2 WDR73 ALG10B COX4I1 CNOT9 TXNRD1
UBE2H CMIP MRPS6 TNFAIP3 FSCN2 GRK2 LARP1 CSH2 PNISR DNLZ COX11 MRE11 GOLGA6D CCDC6 MSL1 THOC6 CNOT7 LENG1 MRPL54 MZT2B DICER1 NDUFA2 RBM10 ARF6 IMMT
MRPL11 NKAPD1 ATP6V0E1 USP14 SLC25A51 MRPL3 PMVK SAMD4B ARHGAP11A GAB1 KEAP1 CIRSR TECR CPAMD8 CCDC12 DDX1 CDC42SE1 TEAD3 VPS52 RBM12 RBM18 JUNB UQCRQ TIAL1 CUL2
TADA3 FARS2 MRPL15 RPP25L SMIM7 TSLIG3B MYBL2 MLX MRPL20 XRCC1 AGAP2 EPC2 THAP5 PIK3R4 COXFA4 IST1 MCPH1 ADAT2 INTS15 HSF1 UBE2Z C9orf78 HSD17B10 POLG2 EAF1
DHX40 SUZ12 UCHL5 OR7G1 MEAF6 MCMBP UBIAD1 TRAPPC2L SLC25A5 SHLD1 CKAP2 GET1 CD276 LRRC37A3 ARPP19 TRMT10C NFE2L1 TMSB10 NONO JMJD6 CNOT2 DPY30 MEMO1 GOLGA8N PRAMEF18
DHX30 DCTN1 CASC3 IMPDH2 PPP2R2A SPMAP1 RBM15 HSPA13 MRPL46 LTN1 PNKP POLQ PC DCP2 EIF5AL1 CHD8 GPAT2 FCHO2 GOLGA8R BTAF1 QRSL1 UFC1 PIK3CA PEX1 FOXK1
HMCES SDHB TUFM DUXA RCC1L CCNC INHBE ITGB1 OR8A1 SEC23B NME2 LST1 TEN1 NBN MRPL22 KLF16 C18ORF21 MRPL58 HARS2 EARS2 H2AC25 APC PIGY SREBF1 MED24
LAMTOR4 TMEM82 EPOP MRPS26 CHTF8 CHMP1A SMARCC1 TPRKB THAP7 SVBP LLGL2 ASCC3 AKTIP NDUFA13 CTC1 RAB6A RGP1 RNF40 TOMM70 KLF5 MRPS28 POLE3 SINHCAF NFKB2 MPRIP
LIG1 AASDHPPT GOLGA6B CAMLG GTF3C6 TRAF2 ZNF622 LSM14A CA5A LGALS9B HNRNPA1L2 EGFR SLC25A10 RARS2 YTHDF2 H3C1 POLR1G PRKACA NFRKB ATP5PF BRAT1 COG4 CBFB EIF3L AIFM1
SCYL1 ARID4B VMA21 ZNF91 RANBP3 CWC25 SLC25A19 PRPF39 GART MED19 NDUFB4 WAC PARN TEFM TRNAU1AP IDH3A MBTPS2 SUGP2 MNT COX6B1 ARHGEF7 PXN KLF4 TSEN34 COX10
UBA5 KGD4 DOLK CAND1 SPECC1L FAM50A ZFC3H1 OR1E2 EEFSEC AQP7 GET4 TOX4 C1orf122 ANKRD49 NDUFV1 ZNHIT1 ACSL3 TTC7A CTNNA1 UBR5 PDCD5 RAB35 NUP35 BRIP1 DPM2
PIGH KMT2D CAMSAP2 RAB10 UQCR11 E2F3 KIF14 GON4L FLII ESCO2 TRAPPC13 PAK2 REV3L DLST TRMT6 CIT SCAF4 PTBP1 TNPO1 DROSHA ADAT3 ENO1 CMC1 EDC4 ZNF593
NRDC FANCM XAGE3 NDUFB8 VEZT RTRAF GLMN RSRC2 FOSL1 C17orf58 CKS2 NDE1 MRPS18B

Gene list: ICC15
